Organism: Homo sapiens
Source: Harmonizome dataset CTD Gene-Disease Associations
Set type: disease
Association: gene-disease associations by manual literature curation
Measurement: association by literature curation

Genes (1021):
CTRB1 EGR1 SOD2 CPA2 PLAT NPPA ACADVL ATP5F1B ALDH1L1 AHCY ACTB NOS1 NOS3 TKT APOA1 ESD BDNF MPO GNAS GAPDH ATF4 SARDH CA9 NME1 PDYN
ADK POMC RPS14 TFPI PCK2 CS HSPA4 RPS2 ALDOB CASP3 IL1B FOS TNF IL6 MAPK3 NOS2 MAPK1 BCL2 CAT EDN1 BAX REN CASP9 MMP9 JUN
NFKBIA TGFB1 RELA CCL2 CXCL8 ICAM1 AGT AKT1 HMOX1 CLU VEGFA NFKB1 TP53 SERPINE1 STAT3 PTGS2 CYP3A4 SOD1 CXCL1 MAPK8 JUNB TIMP1 BCL2L1 IL1A CTSB
HSPA5 CCN2 ACTA2 CDKN1A GSK3B PRKCD CASP7 MMP2 ALB FAS CALCA PARP1 PPARA LEP CXCL2 APP HIF1A FGF2 CASP8 CEBPB CREB1 GPX1 TAC1 COL1A1 MAP2K1
CYCS CAV1 CASP6 IFNG MYC EGFR UCP2 IL4 G6PD ADM FOXO1 APOE CYBB BIRC5 GJA1 IL10 XDH ODC1 CYP2E1 STAR COL3A1 GPX3 IGF1 VCAM1 CCL5
FOXO3 DDIT3 HSPB1 AVP PRKCA TJP1 CCND2 SLC22A2 MAP3K5 MAPK9 PCNA ID2 AGTR2 SPP1 MMP3 GSR STAT1 CKB IL2 GADD45A FN1 ATF3 TFRC CASP1 EDNRB
TH SIRT1 OPRM1 TNFSF10 CCND1 TNFRSF1A CNR1 SRC SGK1 PPARG XBP1 PTGS1 NGF GABRA4 MMP1 HOMER1 SULT1A1 BNIP3 TLR4 CDKN1B TIMP3 SHC1 SCD EPO COL1A2
HSP90AA1 CTF1 CP XIAP INS DUSP1 CRH RB1 RAMP2 CCN1 EIF5 RAF1 GABRG2 PTPN12 LPL PPP1R15A EFNA1 GAST LHB TGFB2 AQP1 NCF1 SNCA IKBKB MME
NAB1 SLC22A7 SQLE SLC2A2 GUCY1B1 CDC25A NFE2L2 PPARD ABCC3 C3 IL12B NR3C1 S100B DDIT4 IGF1R PDK1 UCHL1 TGFBR2 ACE FASLG RGS2 UGT1A1 GLUL CCNB1 AIFM1
ABCC2 APAF1 SMAD3 PTK2 BBC3 PPARGC1A ALDH1A1 KLF9 ATP1A1 GFAP F2 DUSP6 ST13 NPPB MAP2K2 HES1 NR4A1 VCL NR1I2 ANGPTL4 ATF2 TRPV1 CKM TXNIP KDR
CAPN1 IFRD1 BIRC3 ABCB1 CCNE1 NPY GRIN2A LAMB1 BID GATA4 ILK EGF NDRG1 SOCS3 PFKL NRG1 SLC2A1 EPOR PCK1 FBXO32 HSPA8 CXCR4 F3 CTSL CTH
TMSB4X SOD3 MAP3K1 CSRP2 MMP7 HMGCS1 ANKRD1 PDIA6 MAPK14 LOX PLCG1 P4HA1 SLC20A1 EDNRA VIM CD44 CKS2 LDHB CPS1 AMD1 ENTPD1 CASP2 NFIL3 CEBPD MCL1
HSD11B1 ADCY6 ATP2A2 MCM4 CSF1 KCNH2 MAP2K6 PRKCE PRKCB SFTPB TNFRSF11B FST HSD11B2 MYH7 RHOA GMFB CYBA APEX1 ID3 ADRB1 KNG1 SLC11A2 GCLC CCNG2 TSPO
APOB CTNNB1 GABRB3 OPRK1 POR RASD1 ASNS S100A4 ADRB2 HSPD1 KLHL24 CYP3A5 NTRK2 KDM5A LIF CREM DBP ITGAM SELENOP G0S2 LDLR MIB1 CIRBP PDGFRA OCLN
CCL3 AQP4 INSIG1 CHEK2 IL1RN SLC2A4 PRL UBE2C MSMO1 DHCR7 ME1 FSHB CRP DSC2 HSP90B1 RPS3A E2F3 ACTA1 EIF2AK3 SLC22A1 PER1 LBP E2F8 MAP1LC3B LCAT
RBL2 DBF4 PHLDA1 NUPR1 SMPD1 CDCA7 MMP13 COL18A1 SELL HMGB1 FBLIM1 TTR CD36 TAGLN SST TK1 SESN1 FLT1 CASP4 H2AX PTEN IL12A E2F1 CASP12 FOSB
MRAS RRAS2 LCN2 HGF GPAM PTGDS SDC4 SP1 LEPR DES MSN SOCS5 BCL6 PFKFB3 CPT1A PECAM1 KLF6 HRAS ANG S100A9 ADAMTS1 SREBF1 CREBBP EIF4E TIMP2
FABP4 MB SIK1 CES2 SPRY1 DNMT3B CTSD RPS6 MTF1 SQSTM1 PDGFRB HBEGF FOSL2 HSPA2 EZR OGT TGFBI SEMA3B FGF1 NFATC1 LGALS3BP CALM1 TBK1 TNFAIP3 EEF1A1
GRN PER2 AGTR1 SERPINH1 MCM3 PKM CYP1A2 PRKAA2 IRAK1 ITGB1 HSPA1A SCNN1A PRKAA1 CX3CL1 CLIC4 COL5A2 ACTG2 ANLN JAK1 EFHD2 RAPH1 MPST KRT5 FOXA2 ATP1B1
CXCL10 MT1A FABP5 CHUK SMOX TSC2 CAP2 UBE2T PYCR1 SAA1 RAI14 SWAP70 ADRA1B ALDH1B1 RXRA TLR2 ADD3 SERPINB2 CALCRL ARL4D MAPK7 ENDOD1 BIRC2 ABCA1 UNG
PTPN11 STAT6 SLC8A1 HTRA1 TXN TGFB3 HIPK2 DDAH2 UCP3 RRM2 CCNA2 PLK2 RELN MGST2 NR2F2 NUCLEOLIN S100A6 EPAS1 ANXA1 CCNB2 CUX1 ITPR2 SMAD2 MGST1 UGT1A9
ARRDC3 LTB HAP1 GAD1 SLC1A2 ELOVL6 S100A11 PLOD2 RBL1 MCM10 BRCA1 MKI67 BAK1 STARD5 ADIPOR2 YWHAE CENPA EIF4EBP1 MAOA ARG2 NOX4 CITED2 CSF2 GLB1 CLIP1
FHL2 PYGL TRH LGALS1 OLR1 MYH6 CISH LIN7C GRINA DPYSL3 HES6 SEPHS2 AURKA IL18 GDF15 FEN1 NEK2 NDRG2 BAD PPAT MMD NABP1 IQGAP2 AKAP12 PKN2
IDI1 TNFRSF12A TSC22D1 PPP3CA RND3 ETS1 NT5E PRIM2 PNOC PPBP GCH1 F2R MMP14 BGLAP SLC2A3 IGFBP1 SLC29A1 GSTM1 SLC16A1 BTG2 CHEK1 RHOU SYK BAZ1A SMARCA1
AGER FOXM1 ATRX AQP3 KPNA2 PRDX3 ABCC1 FGF7 FBN1 SNAI1 ATM CDK1 PTPRK ALAD F10 CCNF ERRFI1 SLC12A2 CNKSR3 NME6 CCDC88A NPC1 ERBB4 ACADS CRIP2
VWF NEDD9 UBC CBR3 HMMR LITAF ACTG1 SOX4 IFIT1 SLC3A2 CYP1A1 PYCARD MYL9 ELK1 SLC5A3 NFKBIE CLCN3 NAB2 NR0B2 ADIPOQ NTN4 UGCG GAL ANXA4 ABCC6
DDB2 CCNL1 S100A10 SELP ARL6IP5 KCNJ8 ARC LGALS3 CXCL12 XRCC1 NFKBIB HK2 BDKRB2 BOK ENDOG EIF4G1 PGRMC1 CTNNA1 SHMT1 CCK ADRB3 CD9 CDH1 CALR SLCO2A1
LAMC1 VTN PTPRD HAMP IGFBP4 TP53INP1 CEP55 CD68 BLM ARG1 GABRA1 LDHA PDK2 GABRA2 PDLIM7 PIGA IRF9 FCHSD2 PLLP KLHL7 PLEKHA1 EDN3 ROCK2 SLC4A4 RFC4
CAMK4 PATJ METTL8 CEBPA CLDN1 PAFAH1B1 CALD1 E2F2 ALOX5 ANXA2 PKLR IL6ST FGFR3 SLC30A1 IDH1 HADH IGFBP3 MARCKS NCF2 TSC22D2 RAC1 CD38 SLC22A3 LAMB3 CRHR1
TGFA ACKR3 TRAF2 ANXA5 MTOR RASGRF1 ATG12 SERTAD2 FOXN3 EPS15 PDXK GRB2 PLD1 BCL2L11 FAT1 LMCD1 ISG20 CKAP2 PIK3CA GH1 GCLM ID1 GSTM2 SMAD5 DRD2
TXNRD1 CFLAR IER3 MGLL CYP2D6 SMAD1 CD63 FBXO5 IRS1 EDEM3 KIF20A CDK2 KLF7 AQP2 ADCY9 USP9X SSX2IP SF1 GALNT10 SMTN TMEM140 SLC6A9 ZMYND8 NUCB2 SERPING1
PIM3 PLK1 GHR THRSP UGT1A3 GCK PPARGC1B CBX7 IGFBP2 DIABLO COL5A3 ENC1 LGR5 HMGN1 CSNK1E E2F5 PDCD6IP KIF5B SEC62 ABTB2 CKS1B EBP ADAM17 GEM POSTN
SLC39A8 C1QA AVPR1A SECISBP2L U2SURP RNF2 TRIM34 TMEM129 GAMT PLK3 MVP TEK STAG2 DEFB1 ACHE KLF4 BHLHE40 GSN AXL SLC22A4 TACC3 NOL3 ERCC1 APOA4 TOP2A
RBMX SNRK NEDD4L HAUS8 S1PR1 IFNGR1 CTDSPL2 RFC3 TNFRSF1B HSPA1L ECE1 AK4 THY1 OSGIN1 MYBL2 NUCKS1 IFI6 CRYAB LYZ MRPL12 CTNND1 TSHZ1 RAB20 PTGR1 B2M
SORD CENPE RNASE4 GUCY1A1 LIFR ENO1 YBX3 ABHD5 YY1 CTNNAL1 SMOC2 IFI27L1 MYOF MCM6 POLE2 MAP3K8 TUBB6 RRAD PLAUR ACADM DIO2 TRIB3 NR1D2 TDG GRK3
ZFP36 S100A1 NUDT4 EEF2 RBMS1 CYP1B1 EGLN3 UPP1 REL FGF21 ECT2 SIRT4 PSEN2 MYL2 INHBA RHBG PPP1R3B RARRES2 RRBP1 ITGAV SDC2 LAMC2 VCAN ITGB2 MARCKSL1
FAM107B TF PMAIP1 CD14 HMGCS2 OPRD1 SLC22A8 FKBP5 UBE2D1 DHPS RORA CANX FUT1 LCMT2 RASD2 SLC25A37 CAVIN2 ECM1 GNG11 CA2 LIMA1 PPM1B CCNA1 MTHFD2 NES
CD40LG FGFR2 NREP ATP5F1A NRF1 GLS NR1H4 SCNN1B PDP1 RPS6KA2 PNPLA3 MAP4K5 POC1A SOWAHC SDSL IL1R1 RPS6KB1 KIF23 PDK4 EGR2 ADORA1 FASN VMP1 VGF RBM39
NFATC3 SLC38A2 GAB1 ABHD2 MYCN FXYD5 PON2 VAT1 GADD45G IGFBP5 TNFRSF10B PDGFA MIF RGS4 PBK KIF11 ADAP2 PNPLA7 TEX261 SPIRE1 PERP RPL27A TCF7L2 CCS NCOR1
JUND TUBA1B GYS2 UNC5B TM7SF2 BIN1 MAPK13 ASL PSEN1 POLA2 MTHFD1 CCR5 PIK3R1 IL13 PLAU CCL20 COL2A1 PLIN3 WEE1 S1PR5 UNC119 ITGA3 FADS3 EPS8 LRG1
ABCC4 PPP2CB BHLHE41 GSTA4 GSTP1 PRKCZ NTS PDGFB PRKAR2B IFI27 RBBP6 MKNK2 EMP1 BNIP3L DLG1 CENPF RAD50 CRIP1 TPM2 HERPUD1 PLCB1

Gene set: Anoxia
absence or almost complete absence of oxygen from inspired gases, in blood or tissues (Mammalian Phenotype Ontology, MP_0002316)
Link: http://ctdbase.org/detail.go?type=disease&acc=MESH:D000860
